Set: Pulmonary function (interaction)
Species: Homo sapiens
Database: Harmonizome dataset GWAS Catalog SNP-Phenotype Associations
Link: https://www.ebi.ac.uk/gwas/search?query=Pulmonary function (interaction)
Set type: phenotype
Association: gene-phenotype associations by manual GWAS curation
Measurement: genetic association by data aggregation from genome-wide association and other genetic association studies

Genes (29):
AGER, THSD4, HTR4, LOC101929558, ADGRG6, ADAM19, MFAP2, CDC123, DNER, FAM13A, RARB, LOC101928765, TNS1, CASC17, CFDP1, MMP15, LRMDA, WWOX, CHRNA3, CCDC38, ARMC2, ITGA1, CASC15, ARHGEF17, PPP1R14C,
MOG, PADI3, MECOM, LRP1
